abnormal osteocyte morphology
Mus musculus (genes given as human orthologs), Harmonizome dataset MPO Gene-Phenotype Associations

any structural anomaly of a mature osteoblast that has become embedded in the bone matrix (osteoid) in small cavities called lacuna and is connected to adjacent osteocytes via protoplasmic projections called canaliculi (Mammalian Phenotype Ontology, MP_0008753)

Link: http://www.informatics.jax.org/searches/Phat.cgi?id=MP:0008753
Set type: phenotype
Association: gene-phenotype associations from phenotyping studies of knockout mice
Measurement: association by various assays depending on phenotype

Genes (12):
- COL1A1 (collagen type I alpha 1 chain)
- COL1A2 (collagen type I alpha 2 chain)
- CSF1 (colony stimulating factor 1)
- CSF1R (colony stimulating factor 1 receptor)
- GNPTAB (N-acetylglucosamine-1-phosphate transferase subunits alpha and beta)
- KLF10 (KLF transcription factor 10)
- NACA (nascent polypeptide associated complex subunit alpha)
- PHEX (phosphate regulating endopeptidase X-linked)
- PTH (parathyroid hormone)
- PTHLH (parathyroid hormone like hormone)
- SOST (sclerostin)
- SUCO (SUN domain containing ossification factor)
